m-07e cell
Homo sapiens, Harmonizome dataset TISSUES Text-mining Tissue Protein Expression Evidence Scores

A subline of the M-07 human megakaryoblastic leukemia cell line. (BRENDA Tissue and Enzyme Source Ontology, BTO_0005248)

Set type: tissue
Association: protein-tissue associations from automated text-mining of biomedical literature
Measurement: association by text-mining

Genes (31):
- KITLG (KIT ligand)
- RGS18 (regulator of G protein signaling 18)
- HELLS (helicase, lymphoid specific)
- THPO (thrombopoietin)
- IL9 (interleukin 9)
- EPRS1 (glutamyl-prolyl-tRNA synthetase 1)
- CSF2 (colony stimulating factor 2)
- EVPL (envoplakin)
- RGS16 (regulator of G protein signaling 16)
- IL3 (interleukin 3)
- CCR4 (C-C motif chemokine receptor 4)
- MCF2 (MCF.2 cell line derived transforming sequence)
- SMARCA4 (SWI/SNF related BAF chromatin remodeling complex subunit ATPase 4)
- SMARCA2 (SWI/SNF related BAF chromatin remodeling complex subunit ATPase 2)
- KIT (KIT proto-oncogene, receptor tyrosine kinase)
- CD34 (CD34 molecule)
- PGRMC1 (progesterone receptor membrane component 1)
- CXCL12 (C-X-C motif chemokine ligand 12)
- PTPN1 (protein tyrosine phosphatase non-receptor type 1)
- VAV1 (vav guanine nucleotide exchange factor 1)
- PRKDC (protein kinase, DNA-activated, catalytic subunit)
- EPOR (erythropoietin receptor)
- STAT6 (signal transducer and activator of transcription 6)
- STAT3 (signal transducer and activator of transcription 3)
- GRB2 (growth factor receptor bound protein 2)
- CXCR4 (C-X-C motif chemokine receptor 4)
- PTPN3 (protein tyrosine phosphatase non-receptor type 3)
- PF4 (platelet factor 4)
- CDKN1B (cyclin dependent kinase inhibitor 1B)
- HSPD1 (heat shock protein family D (Hsp60) member 1)
- TXN (thioredoxin)
